Gene set: RHOU
Species: Homo sapiens
Database: Harmonizome dataset Pathway Commons Protein-Protein Interactions
Description: ras homolog family member U. This gene encodes a member of the Rho family of GTPases. This protein can activate PAK1 and JNK1, and can induce filopodium formation and stress fiber dissolution. It may also mediate the effects of WNT1 signaling in the regulation of cell morphology, cytoskeletal organization, and cell proliferation. A non-coding transcript variant of this gene results from naturally occurring read-through transcription between this locus and the neighboring DUSP5P (dual specificity phosphatase 5 pseudogene) locus.[provided by RefSeq, Mar 2011] (NCBI Entrez Gene Database, 58480)
Link: http://www.ncbi.nlm.nih.gov/gene/58480
Set type: interacting protein
Association: protein-protein associations from low-throughput or high-throughput protein-protein interaction data
Measurement: association by data aggregation

Genes (126):
- ARHGAP26 (Rho GTPase activating protein 26)
- ARHGAP15 (Rho GTPase activating protein 15)
- FAM13B (family with sequence similarity 13 member B)
- VAV1 (vav guanine nucleotide exchange factor 1)
- ARHGAP25 (Rho GTPase activating protein 25)
- TAGAP (T cell activation RhoGTPase activating protein)
- TIAM2 (TIAM Rac1 associated GEF 2)
- FGD1 (FYVE, RhoGEF and PH domain containing 1)
- ARPC3 (actin related protein 2/3 complex subunit 3)
- GRB2 (growth factor receptor bound protein 2)
- SOS1 (SOS Ras/Rac guanine nucleotide exchange factor 1)
- ARHGAP36 (Rho GTPase activating protein 36)
- ARHGAP11B (Rho GTPase activating protein 11B)
- SYDE1 (synapse defective Rho GTPase activating protein 1)
- VAV3 (vav guanine nucleotide exchange factor 3)
- AKAP13 (A-kinase anchoring protein 13)
- OPHN1 (oligophrenin 1)
- PAK5 (p21 (RAC1) activated kinase 5)
- UNC5B (unc-5 netrin receptor B)
- PTK2 (protein tyrosine kinase 2)
- ARHGEF6 (Rac/Cdc42 guanine nucleotide exchange factor 6)
- NTNG2 (netrin G2)
- UNC5D (unc-5 netrin receptor D)
- ABR (ABR activator of RhoGEF and GTPase)
- DEPDC1B (DEP domain containing 1B)
- OCRL (OCRL inositol polyphosphate-5-phosphatase)
- ARHGAP39 (Rho GTPase activating protein 39)
- ARHGAP44 (Rho GTPase activating protein 44)
- ARHGEF1 (Rho guanine nucleotide exchange factor 1)
- ARHGEF9 (Cdc42 guanine nucleotide exchange factor 9)
- PAK1 (p21 (RAC1) activated kinase 1)
- STARD8 (StAR related lipid transfer domain containing 8)
- PAK3 (p21 (RAC1) activated kinase 3)
- SRC (SRC proto-oncogene, non-receptor tyrosine kinase)
- ARHGAP12 (Rho GTPase activating protein 12)
- NCK2 (NCK adaptor protein 2)
- SOS2 (SOS Ras/Rho guanine nucleotide exchange factor 2)
- NGEF (neuronal guanine nucleotide exchange factor)
- ARHGEF17 (Rho guanine nucleotide exchange factor 17)
- TRIO (trio Rho guanine nucleotide exchange factor)
- NTN3 (netrin 3)
- ARHGEF4 (Rho guanine nucleotide exchange factor 4)
- ARHGAP28 (Rho GTPase activating protein 28)
- FGD4 (FYVE, RhoGEF and PH domain containing 4)
- OBSCN (obscurin, cytoskeletal calmodulin and titin-interacting RhoGEF)
- ARPC2 (actin related protein 2/3 complex subunit 2)
- ARHGEF18 (Rho/Rac guanine nucleotide exchange factor 18)
- ARHGAP40 (Rho GTPase activating protein 40)
- ARHGEF16 (Rho guanine nucleotide exchange factor 16)
- MCF2L (MCF.2 cell line derived transforming sequence like)
- ITSN1 (intersectin 1)
- PLEKHG2 (pleckstrin homology and RhoGEF domain containing G2)
- ARPC4 (actin related protein 2/3 complex subunit 4)
- PAK2 (p21 (RAC1) activated kinase 2)
- ARAP3 (ArfGAP with RhoGAP domain, ankyrin repeat and PH domain 3)
- CHN1 (chimerin 1)
- ARHGEF3 (Rho guanine nucleotide exchange factor 3)
- INPP5B (inositol polyphosphate-5-phosphatase B)
- FGD2 (FYVE, RhoGEF and PH domain containing 2)
- NTN4 (netrin 4)
- DLC1 (DLC1 Rho GTPase activating protein)
- ARHGAP29 (Rho GTPase activating protein 29)
- FGD3 (FYVE, RhoGEF and PH domain containing 3)
- TIAM1 (TIAM Rac1 associated GEF 1)
- NCK1 (NCK adaptor protein 1)
- NTNG1 (netrin G1)
- ARHGAP19 (Rho GTPase activating protein 19)
- DEPDC7 (DEP domain containing 7)
- ARHGEF11 (Rho guanine nucleotide exchange factor 11)
- ARAP2 (ArfGAP with RhoGAP domain, ankyrin repeat and PH domain 2)
- RASGRF2 (Ras protein specific guanine nucleotide releasing factor 2)
- PLEKHG5 (pleckstrin homology and RhoGEF domain containing G5)
- ARHGAP31 (Rho GTPase activating protein 31)
- ARPC1A (actin related protein 2/3 complex subunit 1A)
- ARHGAP1 (Rho GTPase activating protein 1)
- PAK6 (p21 (RAC1) activated kinase 6)
- ARHGAP18 (Rho GTPase activating protein 18)
- NTN1 (netrin 1)
- SRGAP3 (SLIT-ROBO Rho GTPase activating protein 3)
- A2M (alpha-2-macroglobulin)
- ARHGAP30 (Rho GTPase activating protein 30)
- DCC (DCC netrin 1 receptor)
- STARD13 (StAR related lipid transfer domain containing 13)
- ARHGAP6 (Rho GTPase activating protein 6)
- PLCG1 (phospholipase C gamma 1)
- ARHGAP23 (Rho GTPase activating protein 23)
- ARHGAP45 (Rho GTPase activating protein 45)
- ARHGAP8 (Rho GTPase activating protein 8)
- ARPC5 (actin related protein 2/3 complex subunit 5)
- ARHGAP4 (Rho GTPase activating protein 4)
- ARHGAP35 (Rho GTPase activating protein 35)
- ARHGAP5 (Rho GTPase activating protein 5)
- WASL (WASP like actin nucleation promoting factor)
- NET1 (neuroepithelial cell transforming 1)
- ARHGEF12 (Rho guanine nucleotide exchange factor 12)
- ARHGAP20 (Rho GTPase activating protein 20)
- CHN2 (chimerin 2)
- PIK3R2 (phosphoinositide-3-kinase regulatory subunit 2)
- ECT2 (epithelial cell transforming 2)
- PAK4 (p21 (RAC1) activated kinase 4)
- ARHGAP22 (Rho GTPase activating protein 22)
- RALBP1 (ralA binding protein 1)
- MYO9B (myosin IXB)
- GMIP (GEM interacting protein)
- ARHGAP24 (Rho GTPase activating protein 24)
- ARHGAP11A (Rho GTPase activating protein 11A)
- ARHGAP33 (Rho GTPase activating protein 33)
- BCR (BCR activator of RhoGEF and GTPase)
- SRGAP2 (SLIT-ROBO Rho GTPase activating protein 2)
- RACGAP1 (Rac GTPase activating protein 1)
- PTK2B (protein tyrosine kinase 2 beta)
- SRGAP1 (SLIT-ROBO Rho GTPase activating protein 1)
- SYDE2 (synapse defective Rho GTPase homolog 2)
- FAM13A (family with sequence similarity 13 member A)
- ARHGAP17 (Rho GTPase activating protein 17)
- VAV2 (vav guanine nucleotide exchange factor 2)
- ARPC1B (actin related protein 2/3 complex subunit 1B)
- ARHGAP9 (Rho GTPase activating protein 9)
- NOXA1 (NADPH oxidase activator 1)
- ARAP1 (ArfGAP with RhoGAP domain, ankyrin repeat and PH domain 1)
- MCF2 (MCF.2 cell line derived transforming sequence)
- TRIP10 (thyroid hormone receptor interactor 10)
- UNC5C (unc-5 netrin receptor C)
- ARHGEF2 (Rho/Rac guanine nucleotide exchange factor 2)
- KALRN (kalirin RhoGEF kinase)
- ARHGEF7 (Rho guanine nucleotide exchange factor 7)
